Solute carrier family 12 member 6 (SLC12A6)
Therapeutic Target Database, literature-reported target

Gene: SLC12A6
Synonyms: SLC12A6; Electroneutral potassium-chloride cotransporter 3
Class: Cation-chloride cotransporter
Function: Mediates electroneutral potassium-chloride cotransport. May be activated by cell swelling. May contribute to cell volume homeostasis in single cells.

Drugs by highest clinical status
Investigative: DIOA (inhibitor)
